Organism: Mus musculus
Source: miEAA, GO Annotations indirect mature

microRNAs (41):
- mmu-miR-466i-3p
- mmu-miR-302b-3p
- mmu-miR-546
- mmu-miR-105
- mmu-miR-3108-5p
- mmu-miR-467f
- mmu-miR-362-3p
- mmu-miR-122-5p
- mmu-miR-1896
- mmu-miR-302a-3p
- mmu-miR-1938
- mmu-miR-712-5p
- mmu-miR-30c-5p
- mmu-miR-30d-5p
- mmu-miR-30b-5p
- mmu-miR-136-5p
- mmu-miR-295-3p
- mmu-miR-467b-5p
- mmu-miR-302d-3p
- mmu-miR-29a-3p
- mmu-miR-294-3p
- mmu-miR-329-3p
- mmu-miR-1894-5p
- mmu-miR-291a-3p
- mmu-miR-3110-5p
- mmu-miR-466f-3p
- mmu-miR-201-5p
- mmu-miR-5125
- mmu-miR-30e-5p
- mmu-miR-149-5p
- mmu-miR-3059-5p
- mmu-miR-207
- mmu-miR-301b-3p
- mmu-miR-30a-5p
- mmu-miR-343
- mmu-miR-26a-5p
- mmu-miR-504-5p
- mmu-miR-3473c
- mmu-miR-129-5p
- mmu-miR-3065-5p
- mmu-miR-384-5p

microRNA set: positive regulation of macrophage derived foam cell differentiation (GO:0010744)
